Organism: Mus musculus
Source: Gene Ontology annotations
Aspect: biological process
Evidence codes: IBA biological aspect of ancestor; IDA direct assay; IEA electronic annotation; IGI genetic interaction; IMP mutant phenotype

Genes annotated directly (26):
- Abcg2 (ATP binding cassette subfamily G member 2 (Junior blood group)): acts upstream of or within, IDA (occurs in pericyte) PMID:28463231
- Blvrb (biliverdin reductase B): acts upstream of or within, IMP (occurs in megakaryocyte) PMID:33359909
- Bmpr2 (bone morphogenetic protein receptor type 2): acts upstream of or within, IMP (occurs in pericyte) PMID:28463231
- Cdon (cell adhesion associated, oncogene regulated): acts upstream of or within, IGI with Shh PMID:16647304
- Ctnnb1 (catenin beta 1): acts upstream of or within, IMP (results in specification of osteoblast) PMID:15866163; IMP (results in specification of chondrocyte) PMID:15866163; IMP (occurs in pericyte) PMID:28463231
- Fkbp8 (FK506 binding protein 8): acts upstream of or within, IMP (results in specification of CNS neuron (sensu Vertebrata)) PMID:15105374; IMP PMID:18590716
- Foxa2 (forkhead box A2): acts upstream of or within, IDA PMID:18076286
- Ihh (Indian hedgehog): acts upstream of or within, IMP PMID:18582859 | involved in, IBA; IEA
- Itgb1 (integrin beta 1 (fibronectin receptor beta)): acts upstream of or within, IMP (results in specification of cardiac muscle myoblast) PMID:9004034
- Nkx2-3 (NK2 homeobox 3): acts upstream of or within, IMP PMID:38311164
- Notch1 (notch 1): acts upstream of or within, IMP (occurs in embryo; results in specification of keratinocyte) PMID:15068794
- Otx2 (orthodenticle homeobox 2): acts upstream of or within, IMP (results in specification of CNS neuron (sensu Vertebrata)) PMID:15888661
- Pou1f1 (POU domain, class 1, transcription factor 1): acts upstream of or within, IDA PMID:10367888
- Prdm14 (PR domain containing 14): acts upstream of or within, IMP (results in specification of germ cell) PMID:18622394
- Psen1 (presenilin 1): acts upstream of or within, IGI with Psen2 PMID:15525534
- Psen2 (presenilin 2): acts upstream of or within, IGI with Psen1 PMID:15525534
- Shh (sonic hedgehog signaling molecule): acts upstream of or within, IMP PMID:12231626; IGI with Cdon PMID:16647304; IDA PMID:18076286 | involved in, IBA; IEA
- Six1 (sine oculis-related homeobox 1): involved in, IEA
- Six2 (sine oculis-related homeobox 2): involved in, IEA
- Smo (smoothened, frizzled class receptor): acts upstream of or within, IMP PMID:18590716
- Sox2 (SRY (sex determining region Y)-box 2): acts upstream of or within, IMP PMID:12514105
- Sox9 (SRY (sex determining region Y)-box 9): acts upstream of or within, IMP (results in specification of glial cell) PMID:12842915; IMP (results in specification of neuron) PMID:12842915
- Tbx1 (T-box 1): acts upstream of or within, IGI with Tlx3 (results in specification of glutamatergic neuron) PMID:15064766; IMP (results in specification of sensory neuron) PMID:15084464 | involved in, IBA
- Tbx6 (T-box 6): acts upstream of or within, IMP (results in specification of mesodermal cell) PMID:9490412 | involved in, IBA
- Tead4 (TEA domain family member 4): acts upstream of or within, IMP PMID:18083014
- Tlx3 (T cell leukemia, homeobox 3): acts upstream of or within, IGI with Tlx1 (results in specification of GABAergic neuron) PMID:15064766; IMP (results in specification of glutamatergic neuron) PMID:15064766

Genes annotated directly: involved in, IBA (17):
Apc Apc2 Dhh Mga T Tbr1 Tbx10 Tbx15 Tbx18 Tbx19 Tbx2 Tbx20 Tbx21 Tbx22 Tbx3 Tbx4 Tbx5

Further genes annotated to more specific terms (55):
Ascl1 Atoh1 Dbx1 Dll1 Dmrt3 Dmrta2 Ehmt2 Eomes Eya1 Fev Flvcr2 Foxa1 Foxi3 Gli2 Gsc Gsx2 Hnf1b Hoxa11 Hoxa13 Hoxc10 Hoxd10 Isl1 Isl2 Lhx3 Lmo4
Mir450b Mnx1 Myl2 Myt1l Nanog Nfia Nfib Nfix Nkx2-2 Nodal Ntrk3 Olig2 Olig3 Pax2 Pax6 Pou3f2 Pou4f1 Pou5f1 Prdm12 Ptch1 Ptch2 Rbpj Sertm2 Smad4 Sox1
Sox17 Sox18 Sox6 Sptbn4 Tenm4

GO term: cell fate specification
The cellular developmental process involved in cell fate commitment in which the cell is designated to follow a developmental path, unless they receive extrinsic cues that direct an alternative fate.
Identifier: GO:0001708
Parent terms: is a cellular developmental process; part of cell fate commitment
Child terms with annotated genes: endodermal cell fate specification (6); mesodermal cell fate specification (5); epidermal cell fate specification (5); glial cell fate specification (8); muscle cell fate specification (1); neuron fate specification (36); stem cell fate specification (4); cell fate specification involved in pattern specification (5); endothelial cell fate specification (5); cardiac cell fate specification (2)
